Gene set: Reverse Transcriptase Inhibitors
Species: Homo sapiens
Database: Enrichr library PhenGenI Association 2021
Set type: genes mapped to variants associated with a trait
Resource: https://www.ncbi.nlm.nih.gov/gap/phegeni

Genes (61):
- ADCK1 (aarF domain containing kinase 1)
- AHCYP5 (adenosylhomocysteinase pseudogene 5)
- ANGPT4 (angiopoietin 4)
- ATP5MC1P5 (ATP synthase membrane subunit c locus 1 pseudogene 5)
- BSCL2 (BSCL2 lipid droplet biogenesis associated, seipin)
- CACNA1E (calcium voltage-gated channel subunit alpha1 E)
- CALD1 (caldesmon 1)
- CCHCR1 (coiled-coil alpha-helical rod protein 1)
- CICP18 (capicua transcriptional repressor pseudogene 18)
- CXCL12 (C-X-C motif chemokine ligand 12)
- CYRIA (CYFIP related Rac1 interactor A)
- DUSP22 (dual specificity phosphatase 22)
- FBXO31 (F-box protein 31)
- FXNP1 (frataxin pseudogene 1)
- GLIS3 (GLIS family zinc finger 3)
- GPC6 (glypican 6)
- HDAC9 (histone deacetylase 9)
- HIF3A (hypoxia inducible factor 3 subunit alpha)
- HLA-B (major histocompatibility complex, class I, B)
- HLA-C (major histocompatibility complex, class I, C)
- HNRNPA1P47 (heterogeneous nuclear ribonucleoprotein A1 pseudogene 47)
- HNRNPUL2-BSCL2 (HNRNPUL2-BSCL2 readthrough (NMD candidate))
- HPSE2 (heparanase 2 (inactive))
- HTR7 (5-hydroxytryptamine receptor 7)
- IL1B (interleukin 1 beta)
- IL2RA (interleukin 2 receptor subunit alpha)
- IL37 (interleukin 37)
- LINC00841 (long independently transcribed non-coding RNA 841)
- LITAF (lipopolysaccharide induced TNF factor)
- LOC102724947
- LRIG1 (leucine rich repeats and immunoglobulin like domains 1)
- MAP2K6 (mitogen-activated protein kinase kinase 6)
- MIR148A (microRNA 148a)
- MIR4432 (microRNA 4432)
- MIR548BA (microRNA 548ba)
- MTCL1 (microtubule crosslinking factor 1)
- MYCN (MYCN proto-oncogene, bHLH transcription factor)
- NEFL (neurofilament light chain)
- NEFM (neurofilament medium chain)
- NFE2L3 (NFE2 like bZIP transcription factor 3)
- PCMTD1P3 (protein-L-isoaspartate (D-aspartate) O-methyltransferase domain containing 1 pseudogene 3)
- POLR3G (RNA polymerase III subunit G)
- PPIAP24 (peptidylprolyl isomerase A pseudogene 24)
- PTPRB (protein tyrosine phosphatase receptor type B)
- RNA5SP228 (RNA, 5S ribosomal pseudogene 228)
- RNA5SP94 (RNA, 5S ribosomal pseudogene 94)
- RNF24 (ring finger protein 24)
- RPL7P13 (ribosomal protein L7 pseudogene 13)
- RPS4XP19 (ribosomal protein S4X pseudogene 19)
- RRM2P4 (ribonucleotide reductase M2 polypeptide pseudogene 4)
- RSPO4 (R-spondin 4)
- SNN (stannin)
- SNRPD2P1 (small nuclear ribonucleoprotein D2 pseudogene 1)
- STXBP5L (syntaxin binding protein 5L)
- TAFA2 (TAFA chemokine like family member 2)
- TANK (TRAF family member associated NFKB activator)
- TPO (thyroid peroxidase)
- UBE2NL (ubiquitin conjugating enzyme E2 N like (gene/pseudogene))
- WASF5P (WASP family member 5, pseudogene)
- WDHD1 (WD repeat and HMG-box DNA binding protein 1)
- ZNF648 (zinc finger protein 648)
